Disease: congenital anomalies of kidney and urinary tract syndrome with or without hearing loss, abnormal ears, or developmental delay
Species: Homo sapiens
Database: Rat Genome Database disease ontology annotations
Description: A syndrome characterized by variable congenital anomalies of the kidney and urinary tract and variable presentation of ear abnormalities, hearing loss, and global developmental delay that has material basis in heterozygous mutation in the PBX1 gene on chromosome 1q23.3 or deletion of a genomic region that includes the PBX1 gene.
Identifier: DOID:0112359
Synonyms: CAKUTHED
Parent terms: is a autosomal dominant disease; is a urinary system disease; is a syndrome; is a Multiple Abnormalities
Evidence codes: IAGP association of genotype and phenotype; ISS sequence or structural similarity

Genes annotated directly (2):
- SON (SON DNA and RNA binding protein): IAGP PMID:31005274
- PBX1 (PBX homeobox 1): IAGP from ClinVar; IAGP from OMIM; IAGP from ClinVar PMID:25741868; 5 more
